Transcription factor: ZNF18 (zinc finger protein 18)
Species: Homo sapiens
Database: ChEA3 tissue library, lymphatic
Content: genes co-expressed with the factor in samples of this tissue

Co-expressed genes (300):
ANKZF1 AC002985.3 CAPRIN2 RP11-793H13.10 ZNF202 LRRC23 ILKAP TRAV8-2 PPP1R3F SH3GL1P3 AUP1 EIF2D LYG1 ATRIP MCF2 TRAV16 XAB2 RPL28 STX4 TMCO6 ACTR5 PGC RPS16 LMTK3 SUGP1
PSD UNC45B PARD6A KLHDC1 THYN1 GFAP ZNF653 TEX264 GLYATL2 TTC13 KRI1 PFN4 ARPC4-TTLL3 RP11-296A16.1 PABPN1L RNF167 ASIP HELQ EPO WASHC3 DRC10 ZFP69 MYL2 AMPD1 ACAP1
TNNT2 DEFB124 PARP6 RP11-497J7.2 NAT9 VASP TH DNAAF11 TFAP2E SPMIP6 RP5-874C20.8 IGHV5-51 RP11-146E13.5 S100A6 INMT-MINDY4 RASGEF1C RP11-730G20.2 IGLV8-61 TARBP2 RP11-578F21.6 TFPT GKAP1 PMM1 AIMP1 S100A9
NFRKB FRMPD4 SYN1 APOBEC3H DALRD3 PCSK4 DDX24 ZNF833P MTIF3 SLC4A1AP IFT27 RNF25 PPIB TMEM255A CLASRP NCAPH2 ZNF34 CCDC159 CCDC154 UBE2M TLE5 RANGAP1 TMEM59 ZNF692 TJAP1
SLN AC007192.4 CCDC61 AQP11 SEPTIN3 LA16C-60H5.7 SPA17 OVGP1 FAIM2 HAUS8 SCNN1D C11orf52 NAE1 HTRA2 CDK5RAP1 SNRPD2 CFAP46 MTMR14 PTPRN TNNI1 ZNF76 ZNF517 EFHB SLC29A2 PRDX5
MAP7D1 IRF3 KRABD3 PLCG1 MKX ATP5MF-PTCD1 ZBTB49 INO80B TDRD3 LRRC56 SGSM3 TMEM219 ANKS1B RASGRP2 CCDC78 PRPF39 TMIGD3 C3 PSMC3IP POLB MUTYH ZDHHC7 FGF16 TRA2A CTD-2369P2.10
DAZAP1 KCNQ4 TRIM63 MIR1199 ZNF530 ZCWPW1 PMF1-BGLAP CRELD2 ENKD1 LRRC24 ULK3 FCN3 INTS8 ENO3 POP5 ZNF239 TRAPPC13 MAP1LC3C TOM1L1 PCYT1B HFM1 RNF130 CD81 ANXA11 ATOX1
TRAPPC1 CDC16 FXR2 IRX6 SFTPA1 CCDC136 TUT1 NHEJ1 MBD2 ZFP37 CCDC167 SPAG4 DDX41 TTLL11 ZNF143 SAFB BEGAIN DYRK4 CARMIL3 LOC102724594 CNNM3 IFFO1 PTOV1 RPL22L1 CNGB1
PSME1 ADAMTSL5 PIWIL4 RARRES2 SLC4A3 CHURC1-FNTB CCDC124 XPNPEP2 CHD3 FANCE PCGF1 SF3B2 HAGHL ZNF576 EIF1 MYF6 USP39 PRMT1 MPP2 NTHL1 LETMD1 PEX14 GTPBP10 FASTKD1 RBM34
TSNARE1 METTL9 PPP1R35 NOP10 TAB1 DERL1 FUBP3 KRT72 THOP1 PTS EBF3 LXN GAL3ST1 PLA2G4B INTS10 PCYOX1L LPCAT4 CCDC138 RGS14 KCNK2 MFGE8 PRPH DNAJC4 SFTPB COX7A2
CEP44 LDB1 NPM2 NRBP1 CCDC163 RXFP1 RNPEPL1 GPX4 PRCC LRSAM1 TREM2 OPTN JMJD6 FXYD6-FXYD2 TTYH1 RP11-343C2.11 BBS4 C7 C1orf50 RHBDD3 GET3 ARHGAP44 LGALS12 ANKRD23 ADGRB3
WDR83 DDX23 SGF29 HCN2 HDDC2 PRIMPOL ZBTB17 SLC35D2 EBF4 RP11-762I7.5 PTCD3 TOP6BL TNNI2 NUDT6 LIX1L RABAC1 RBM39 AC008074.1 MYBPC2 GSTK1 MISO1 AZIN2 KAT8 ASB9 MPPE1
